Organism: Homo sapiens
Source: Enrichr library ARCHS4 TFs Coexp
Set type: genes whose expression correlates most with the named gene across public RNA-seq samples
Resource: http://amp.pharm.mssm.edu/archs4

Genes (299):
AC007256.5, ACACA, ADAM22, AFF4, AGFG1, AGTPBP1, AHCTF1, AKAP11, ALMS1, ANAPC1, ANK2, ANKRD17, AP000925.2, AP1G1, AP2B1, APC, ARFGEF1, ARHGAP35, ARHGEF12, ARPP19, ASH1L, ASXL2, ATG16L1, ATG2B, ATM,
ATP11B, ATP2A2, ATP8A1, ATP9A, ATXN1L, BCL2, BCLAF1, BDP1, BIRC6, BIVM-ERCC5, BLTP2, BRWD1, BTAF1, BUB3P1, CAMK4, CAMSAP2, CANX, CAPRIN1, CCSAP, CCT6P2, CD96, CDK12, CDK13, CEBPZ, CELF1,
CEP120, CEP170, CEP350, CHD3, CHD4, CHD8, CHML, CHUK, CKAP5, CLASP2, CLCN3, CLTC, CNOT1, CPSF2, CREBZF, CSDE1, DDB1, DDX17, DDX3X, DDX6, DEAF1, DENND11, DGKI, DHX15, DHX9,
DICER1, DIDO1, DIP2B, DMXL1, DNAJC13, DNAJC6, DOCK9, DST, DYNC1H1, DYRK1A, DYRK2, ECPAS, EIF2B5, EIF4B, EIF4G2, ELK4, EPS15, ERBIN, ESRRG, FAM13B, FAM168A, FAM168B, FAM169A, FAT3, FBXW11,
FEM1B, G3BP2, GRIA2, GRM5, GTF2I, GTF2IP4, HEATR1, HECTD1, HECTD4, HELZ, HERC1, HERC2, HIVEP2, HNRNPU, HTT, HUWE1, IARS1, ICE1, INPP4A, IPO7, JMJD1C, KAT6A, KCNA2, KDM3B, KDM4C,
KIDINS220, KIF1B, KIF5B, KLF12, KMT2C, KTN1, LARS1, LDB1, LMBRD2, LNPEP, LPGAT1, LRBA, LRCH3, LRPPRC, MACF1, MED1, MED13, MED13L, MEX3C, MGA, MIA3, MIB1, MTOR, MTPN, MTRNR2L1,
MYCBP2, MYO5A, NCKAP1, NCOA2, NIPBL, NOP9, NR2C2, NR3C1, NRSN1, NSD1, NSD3, NUCKS1, NUFIP2, NUP153, NUP205, OGA, OGT, OPA1, OR2A42, PAFAH1B1, PANK3, PCLO, PCNX1, PDS5A, PHF3,
PIK3C2A, PIK3R1, PIKFYVE, PIP5K1A, PLCG2, POLR2B, PPP3R1, PPP4R2, PRDM4, PRKCE, PRKDC, PRPF8, PRRC2B, PRRC2C, PSME4, PTAR1, PTPN11, PTPN5, PURB, RABEP1, RAD23B, RALGAPA1, RALGAPB, RANBP2, RAPGEF5,
RAPGEF6, RASGRF2, RB1CC1, RBM12, RBM12B, RCCD1, RESF1, RIF1, RLIM, RNF169, RP11-472F14.4, RP11-686G8.1, RP11-71H17.1, RPRD2, RPS6KC1, SACS, SCAF8, SCRT2, SECISBP2L, SESTD1, SETX, SF3B1, SFPQ, SLC38A1, SLK,
SMARCA2, SMARCA5, SMG1, SNRNP200, SP3, SPAG9, SPEN, SPG11, SPTAN1, SPTBN1, SRSF1, STRN, STXBP5L, SYNE1, SYT4, TAF3, TAOK1, TARS1, TASOR2, TBC1D14, TCF20, TEX10, THAP12, TM9SF3, TMOD2,
TMPO, TNIK, TNKS2, TNPO1, TOP2B, TRAPPC10, TRIO, TRIP12, TRRAP, UBE3C, UBQLN1, UBR3, UBR4, UBR5, UHMK1, USO1, USP24, USP32, USP34, USP9X, UTRN, VPS13A, VPS13B, VPS13C, VPS13D,
VWA8, WASH5P, WDFY3, WDHD1, WNK1, XPO1, XPO4, YEATS2, ZBED6, ZBTB21, ZBTB24, ZDBF2, ZDHHC20, ZFYVE9, ZKSCAN8, ZNF24, ZNF608, ZNF609, ZNF664, ZNF704, ZNF732, ZXDA, ZYG11B, ZZEF1

Gene set: ZNF510 human tf ARCHS4 coexpression
